# combined oxidative phosphorylation deficiency 3

Organism: Rattus norvegicus
Source: Rat Genome Database disease ontology annotations
Evidence codes: ISO sequence orthology

A combined oxidative phosphorylation deficiency that has material basis in homozygous or compound heterozygous mutation in the TSFM gene on chromosome 12q14.1.

Genes annotated directly (1):
- Tsfm (Ts translation elongation factor, mitochondrial): ISO from CTD; ISO from OMIM; ISO from ClinVar PMID:16199547

Identifier: DOID:0111486
Synonyms: concentric cardiomyopathy, hypotonia, and lactic acidosis; COXPD3; encephalomyopathy, respiratory failure, and lactic acidosis; fatal mitochondrial disease due to combined oxidative phosphorylation defect type 3; fatal mitochondrial disease due to COXPD3; TSFM-related condition
Parent terms: is a autosomal recessive disease; is a combined oxidative phosphorylation deficiency; is a lactic acidosis; is a mitochondrial myopathy; is a Muscle Hypotonia
